steroid binding
Bos taurus, Gene Ontology annotations

Binding to a steroid, any of a large group of substances that have in common a ring system based on 1,2-cyclopentanoperhydrophenanthrene.

Identifier: GO:0005496
Parent terms: is a lipid binding
Child terms with annotated genes: vitamin D binding (2); sterol binding (44); lithocholic acid binding (1); chenodeoxycholic acid binding (1); estradiol binding (1); steroid hormone binding (3)
Aspect: molecular function
Evidence codes: IBA biological aspect of ancestor; IEA electronic annotation; ISS sequence or structural similarity

Genes annotated directly (3):
- ESR1 (estrogen receptor 1): enables, IEA; ISS
- ESR2 (estrogen receptor 2): enables, IEA; ISS
- SERPINA6 (serpin family A member 6): enables, ISS; IEA

Genes annotated directly: enables, IBA (7):
A0A3Q1LGR1, A0A3Q1M7W7, A0A3Q1MJV1, A0A3Q1MWK3, G3X7J8, G5E5I6, HSD11B1

Genes annotated directly: enables, IEA (9):
PGR, AR, ESRRB, ESRRA, HSD17B1, GPER1, ESRRG, NR3C1, ATP1A2

Further genes annotated to more specific terms (48):
- LOC132345653 (STARD3 N-terminal-like protein)
- TCAP (titin-cap)
- OSBP2 (oxysterol binding protein 2)
- FABP1 (fatty acid binding protein 1)
- OSBPL3 (oxysterol binding protein like 3)
- SCAP (SREBF chaperone)
- TULP3 (TUB like protein 3)
- TMEM97 (transmembrane protein 97)
- SLC38A9 (solute carrier family 38 member 9)
- VDAC1 (voltage dependent anion channel 1)
- OSBPL10 (oxysterol binding protein like 10)
- A0AAA9SJ06
- OSBP (oxysterol binding protein)
- STARD4 (StAR related lipid transfer domain containing 4)
- GPR183 (G protein-coupled receptor 183)
- PMP2 (peripheral myelin protein 2)
- PTCH1 (patched 1)
- NINJ2 (ninjurin 2)
- SIDT1 (SID1 transmembrane family member 1)
- OSBPL5 (oxysterol binding protein like 5)
- STARD3NL (STARD3 N-terminal like)
- CAV1 (caveolin 1)
- NR1H4 (nuclear receptor subfamily 1 group H member 4)
- INSIG1 (insulin induced gene 1)
- APOA2 (apolipoprotein A2)
- OSBPL7 (oxysterol binding protein like 7)
- ERLIN1 (ER lipid raft associated 1)
- VDR (vitamin D receptor)
- STARD5 (StAR related lipid transfer domain containing 5)
- GAS1 (growth arrest specific 1)
- NPC2 (NPC intracellular cholesterol transporter 2)
- STAR (steroidogenic acute regulatory protein)
- GRAMD1C (GRAM domain containing 1C)
- CD81 (CD81 molecule)
- VDAC2 (voltage dependent anion channel 2)
- OSBPL8 (oxysterol binding protein like 8)
- NFE2L1 (NFE2 like bZIP transcription factor 1)
- APOD (apolipoprotein D)
- GPR141 (G protein-coupled receptor 141)
- SOAT2 (sterol O-acyltransferase 2)
- SMO (smoothened, frizzled class receptor)
- SYP (synaptophysin)
- STING1 (stimulator of interferon response cGAMP interactor 1)
- APOA1 (apolipoprotein A1)
- GC (GC vitamin D binding protein)
- OSBPL2 (oxysterol binding protein like 2)
- SCARB2 (scavenger receptor class B member 2)
- LOC615640
